DNA-(abasic site) binding
Drosophila melanogaster, Gene Ontology annotations

Binding to a DNA site that has neither a purine nor a pyrimidine base. Apurinic sites can form spontaneously or when DNA glycosylase removes a damaged base.

Identifier: GO:0140431
Synonyms: DNA AP site binding; DNA-(apurinic site/apyrimidinic site) binding
Parent terms: is a damaged DNA binding
Aspect: molecular function
Evidence codes: IBA biological aspect of ancestor

Genes annotated directly (1):
- CG11986 (uncharacterized protein): enables, IBA
